microRNA set: GO0035064 methylated histone residue binding
Species: Mus musculus
Database: miEAA, miRWalk GO mature

microRNAs (21):
- mmu-miR-425-5p
- mmu-miR-15a-5p
- mmu-miR-136-5p
- mmu-let-7b-5p
- mmu-miR-301b-3p
- mmu-miR-541-5p
- mmu-miR-125a-5p
- mmu-miR-223-3p
- mmu-miR-324-3p
- mmu-miR-149-5p
- mmu-miR-34b-5p
- mmu-miR-340-5p
- mmu-miR-17-5p
- mmu-miR-362-5p
- mmu-miR-758-3p
- mmu-miR-181b-5p
- mmu-miR-200b-3p
- mmu-miR-26a-5p
- mmu-miR-181a-5p
- mmu-miR-7b-5p
- mmu-miR-297a-5p
